Organism: Homo sapiens
Source: Enrichr library Rare Diseases AutoRIF ARCHS4 Predictions
Set type: genes associated with a disease
Resource: https://amp.pharm.mssm.edu/geneshot/

Genes (200):
ABCE1, AHCY, ALYREF, ANAPC1, ARHGAP11A, ASPM, ATAD2, AURKB, BLM, BUB1, BUB1B, CAD, CCNA2, CCNB1, CCNF, CCT3, CCT4, CCT5, CCT6A, CCT7, CCT8, CDC20, CDC25A, CDC45, CDC6,
CDCA2, CDCA5, CENPU, CEP55, CHAF1A, CIP2A, CKAP5, CNOT1, CSE1L, CTPS1, DARS2, DDX21, DEPDC1, DHFR, DHX15, DHX37, DHX9, DIAPH3, DKC1, DSCC1, DTL, E2F1, ECT2, EIF3A, EIF3B,
EIF4G1, EPRS1, ESPL1, ETF1, EXO1, FANCI, FBXO5, FEN1, FOXM1, G3BP1, GART, GCN1, HASPIN, HDGF, HEATR1, HJURP, HMMR, HNRNPA2B1, HNRNPAB, HNRNPC, HNRNPF, HNRNPL, HNRNPU, HSPA9, HSPD1,
IARS1, ICMT, ILF3, INCENP, IPO5, IPO7, IQGAP3, JPT2, KHSRP, KIF11, KIF14, KIF15, KIF20A, KIF20B, KIF22, KIF23, KIF2C, KIF4A, KIFC1, KPNB1, LARP1, LMNB1, LMNB2, LRPPRC, LRRC59,
MAD2L1, MASTL, MCM10, MCM2, MCM3, MCM4, MCM5, MCM7, MELK, MKI67, MSH2, MTHFD1, MTHFD2, MYBBP1A, MYBL2, NAA50, NCAPD2, NCAPD3, NCAPG, NCAPG2, NCAPH, NDC1, NEMP1, NOLC1, NONO,
NOP14, NPM1, NSUN2, NUP153, NUP155, NUP188, NUP205, NUSAP1, ORC1, PA2G4, PAICS, PARP1, PCNA, PFAS, PLK1, PLK4, POLA1, POLD1, POLE, PPM1G, PRC1, PRKDC, PRPF8, PTBP1, RACGAP1,
RAD51AP1, RAD54L, RCC1, RCC2, RFC3, RFWD3, RRM1, RRM2, RRP1B, RUMY4, SAE1, SERBP1, SF3B3, SHCBP1, SKA3, SLC1A5, SMARCC1, SMC1A, SMC2, SMC4, SPAG5, SRSF1, SSRP1, STIP1, SUPT16H,
SYNCRIP, TARS1, TCF19, TFDP1, TICRR, TIMELESS, TMPO, TOP2A, TOPBP1, TPX2, TRIM28, TRIP13, TSR1, TTK, UBA2, VARS1, WDHD1, WDR5, XPO1, XPO5, XPOT, XRCC5, XRCC6, YBX1, ZWINT

Set: Werner's syndrome
